# Krabbe disease

Organism: Mus musculus
Source: Alliance of Genome Resources disease annotations
Evidence codes: IEA electronic annotation; TAS traceable author statement

An autosomal recessive metabolic disorder caused by a deficiency of GALACTOSYLCERAMIDASE leading to intralysosomal accumulation of galactolipids such as GALACTOSYLCERAMIDES and PSYCHOSINE. It is characterized by demyelination associated with large multinucleated globoid cells, predominantly involving the white matter of the central nervous system. The loss of MYELIN disrupts normal conduction of nerve impulses.

Associated genes (2):
- Galc (galactosylceramidase): implicated, TAS (Galc<tm1Wngr>) PMID:11461188; TAS (Galc<twi>) PMID:20441793; TAS (Galc<twi>) PMID:7417782; 3 more | implicated via orthology, IEA based on GALC (Hsa), galcb (Dre)
- Psap (prosaposin): implicated, TAS (Psap<tm2Suz>) PMID:11371512 | implicated via orthology, IEA based on PSAP (Hsa)

Identifier: DOID:10587
Synonyms: beta galactocerebrosidase deficiency; classic globoid cell leukodystrophy; Diffuse Globoid Body Sclerosis; Early Onset Globoid Cell Leukodystrophy; galactocerebrosidase deficiencies; Galactocerebrosidase Deficiency
Parent terms: is a sphingolipidosis; is a Hereditary Central Nervous System Demyelinating Diseases
